Set: Embryonal sarcoma
Species: Homo sapiens
Database: Enrichr library Rare Diseases GeneRIF ARCHS4 Predictions
Set type: genes associated with a disease
Resource: https://www.ncbi.nlm.nih.gov/gene/about-generif

Genes (200):
ABL1, ACIN1, ADAMTS7, AHCY, AMOTL1, ANKRD52, AP3D1, APP, ARHGAP35, ATP2A2, ATXN2L, ATXN7L3, BAG6, BCAR1, BLTP2, CAD, CAPRIN1, CARM1, CBX2, CCAR2, CDC42BPB, CHD4, CHERP, CKAP5, CLIC4,
CNOT1, CNOT12, COL18A1, CPSF7, CTB-50L17.10, CTNNA1, CTNND1, DAG1, DBN1, DDB1, DDX42, DIDO1, DVL3, DYNC1H1, EEF2, EIF3A, EIF3B, EIF3C, EIF4B, EIF4G1, EP400, EPHB4, ERF, FAM168B, FBXL19,
FKBP10, FRAS1, FSCN1, FUBP3, FUS, FXR1, GANAB, GATAD2A, GCN1, GNB1, GPR107, GTF2I, GTF3C1, HCFC1, HDGF, HDLBP, HIRA, HNRNPA0, HNRNPA3, HNRNPL, HNRNPU, HNRNPUL1, HTT, HUWE1, HYOU1,
ICMT, IGF2BP1, IGF2BP3, ILF3, INCENP, INPPL1, INTS1, IPO5, IPO7, KDM1A, KDM3B, KDM5C, KHSRP, KIF1C, KIFC1, KIRREL1, KPNB1, LAMC1, LARP1, LLGL1, LMNB1, LMNB2, LRPPRC, LRRC59, MAP4,
MLEC, MPRIP, MTA1, NACC1, NCAPD2, NCOR2, NDST1, NFE2L1, NOMO1, NONO, NOP9, NSD1, NSD2, NT5DC2, NUP153, NUP205, PABPC4, PACSIN3, PBX2, PHRF1, PIP5K1A, PKM, PLCG1, PLXNA1, PODXL,
POLR2A, POM121, PRKCSH, PRKDC, PRPF8, PRR12, PRRC2A, PRRC2B, PSMD3, PTBP1, PTK7, PTPN11, PTPRS, RAD23B, RBM12, RCC2, RCOR2, SCAF1, SCRIB, SEC61A1, SELENON, SENP3, SEPTIN9, SERBP1, SERPINH1,
SFPQ, SKI, SLC12A4, SLC39A7, SLC7A1, SMARCC1, SMARCD1, SMG5, SMPD4, SNRNP200, SPINDOC, SRCAP, SREBF2, SRRM2, SSRP1, STRN4, SUPT6H, TAF15, TAOK2, TCF20, TCF3, TEAD1, TEAD2, TEAD4, TPX2,
TRAF7, TRIM28, TRIP12, TRRAP, TSPAN9, TTYH3, U2AF2, UBA1, UBFD1, UBQLN1, UBR4, UBTF, UPF1, USP5, VARS1, VCL, VCP, WDR5, WWC2, XPO1, YAP1, YBX1, ZBTB12, ZC3H7B, ZDHHC5
